negative regulation of actin filament binding (GO:1904530)
Homo sapiens, miEAA, GO Annotations indirect mature

microRNAs (17):
hsa-miR-4781-5p, hsa-miR-151a-5p, hsa-miR-5698, hsa-miR-765, hsa-miR-151b, hsa-miR-6825-5p, hsa-miR-7111-5p, hsa-miR-3150b-3p, hsa-miR-4723-5p, hsa-miR-6870-5p, hsa-miR-4516, hsa-miR-7106-5p, hsa-miR-5703, hsa-miR-7109-5p, hsa-miR-187-3p, hsa-miR-4434, hsa-miR-4784
